GAD Gene-Disease Associations
Organism: Homo sapiens
Source: Harmonizome
Gene-disease associations curated from genetic association studies

ESR1 (drug hypersensitivity; endometriosis; infertility; disease cluster belonging to disease group unknown (Genetic Association Database))
F5 (pulmonary embolism; pulmonary embolisms; thromboembolism; venous thrombosis; disease cluster belonging to disease group cardiovascular (Genetic Association Database))
CAPN10, FOXC2, IRS1, IRS2, PPARG (insulin; glucose; polycystic ovary syndrome; disease cluster belonging to disease group metabolic (Genetic Association Database))
SLC24A3 (matrix metalloproteinases; disease cluster belonging to disease group cardiovascular (Genetic Association Database))
CCNH, CDK7, ERCC1, MGMT, XRCC4 (body mass; diabetes, type 2; leukemia; breast cancer; glucose; cytogenetic studies; birth weight;; disease cluster belonging to disease group cancer (Genetic Association Database))
ITGB3 (gastrointestinal hemorrhage; helicobacter infections; peptic ulcer; disease cluster belonging to disease group infection (Genetic Association Database))
FLT3 (chromosome aberrations; leukemia, myeloid, acute; disease cluster belonging to disease group cancer (Genetic Association Database))
IL23R (graves disease; graves ophthalmopathy; hashimoto disease; thyroiditis, autoimmune; disease cluster belonging to disease group immune (Genetic Association Database))
F2, F5, ITGB3, MTHFR, SERPINE1 (atherosclerosis; pregnancy complications, cardiovascular; pregnancy complications, hematologic; retinal artery occlusion; retinal vein occlusion; thrombophilia; thrombosis; disease cluster belonging to disease group cardiovascular (Genetic Association Database))
HLA-DQB1, HLA-DRB1 (arthritis; carpal tunnel syndrome; cryoglobulinemia; hepatitis c, chronic; sjogren's syndrome; thyroiditis, autoimmune; disease cluster belonging to disease group immune (Genetic Association Database))
MIR196A2, TPTE2 (carcinoma, hepatocellular; liver carcinoma; liver cirrhosis; liver neoplasms; disease cluster belonging to disease group cancer (Genetic Association Database))
MBL2 (bacterial infections; liver failure; postoperative complications; disease cluster belonging to disease group infection (Genetic Association Database))
MBL2, TLR4 (hiv infections; tuberculosis; [x]human immunodeficiency virus disease; disease cluster belonging to disease group infection (Genetic Association Database))
IL1B (root resorption)
F2, F5 (postoperative complications; recurrence; thromboembolism; disease cluster belonging to disease group unknown (Genetic Association Database))
GSTM1, GSTT1, NAT2, SULT1A1, TPMT (breast cancer; thiopurine methyltransferase activity; disease cluster belonging to disease group cancer (Genetic Association Database))
IL10, TGFB1 (asthma; drug hypersensitivity; rhinitis, allergic, perennial; sinusitis; disease cluster belonging to disease group immune (Genetic Association Database))
SERPINE2 (pulmonary emphysema)
ADH1B (alcohol-induced disorders; prenatal exposure delayed effects; disease cluster belonging to disease group unknown (Genetic Association Database))
GSTM1 (breast cancer susceptibility)
HFE (anemia, iron-deficiency; hemochromatosis; inflammation; disease cluster belonging to disease group hematological (Genetic Association Database))
CTNNB1, WT1 (kidney neoplasms; neoplasms, second primary; wilms tumor; disease cluster belonging to disease group cancer (Genetic Association Database))
AHI1-DT (schizophrenia and bipolar disorder; disease cluster belonging to disease group psych (Genetic Association Database))
ADRA2B (coronary disease; death, sudden, cardiac;; disease cluster belonging to disease group cardiovascular (Genetic Association Database))
VEGFA (recurrence; sarcoidosis; disease cluster belonging to disease group unknown (Genetic Association Database))
GATA4 (congenital heart defects; heart defects, congenital; syndrome; disease cluster belonging to disease group developmental (Genetic Association Database))
FAS (cirrhosis, biliary primary; hepatitis type 1, autoimmune (aih-1); disease cluster belonging to disease group unknown (Genetic Association Database))
POMC (insulin; lipids; obesity; glucose; leptin; cortisol; disease cluster belonging to disease group metabolic (Genetic Association Database))
PPARG (weight gain; weight loss; disease cluster belonging to disease group metabolic (Genetic Association Database))
NR1H2 (cancer tissues; disease cluster belonging to disease group cancer (Genetic Association Database))
